GO term: microtubule severing ATPase activity
Species: Xenopus laevis
Database: Gene Ontology annotations
Description: Catalysis of the reaction: ATP + H2O = ADP + phosphate. Catalysis of the severing of a microtubule at a specific spot along its length, coupled to the hydrolysis of ATP.
Identifier: GO:0008568
Synonyms: ATP phosphohydrolase (tubulin-dimerizing); microtubule-severing ATPase activity
Parent terms: is a polypeptide conformation or assembly isomerase activity; is a catalytic activity, acting on a protein; is a ATP-dependent activity; is a microtubule destabilizing activity
Aspect: molecular function
Evidence codes: IEA electronic annotation; ISS sequence or structural similarity

Genes annotated directly (1):
- spast.S (spastin S homeolog): enables, IEA; ISS

Genes annotated directly: enables, IEA (5):
- katnal1.S (katanin p60 subunit A-like 1 S homeolog)
- katnal2.L (katanin p60 subunit A-like 2 L homeolog)
- spast.L (spastin L homeolog)
- katna1.S (katanin p60 (ATPase containing) subunit A 1 S homeolog)
- katnal1.L (katanin p60 subunit A-like 1 L homeolog)
